# CASP1

Organism: Homo sapiens
Source: miEAA, NPInter mature

microRNAs (9):
- hsa-miR-135b-3p
- hsa-miR-105-3p
- hsa-miR-3137
- hsa-miR-1261
- hsa-miR-147b-3p
- hsa-miR-488-3p
- hsa-miR-574-3p
- hsa-miR-577
- hsa-miR-20b-3p
